SNRPD1 (Homo sapiens): relations recorded in MSigDB transcription factor motif sets

SNRPD1 has its expression controlled by E2F1; E2F4; MYB; RB1; SPZ1; TFDP1; TFDP2.